GTP-dependent protein kinase activity
Rattus norvegicus, Gene Ontology annotations

GTP dependent catalysis of the reaction: ATP + a protein serine/threonine = ADP + protein serine/threonine phosphate.

Identifier: GO:0034211
Parent terms: is a protein serine/threonine kinase activity
Aspect: molecular function
Evidence codes: IEA electronic annotation; ISO sequence orthology

Genes annotated directly (2):
- Brd4 (bromodomain containing 4): enables, ISO
- Lrrk2 (leucine-rich repeat kinase 2): enables, IEA; ISO
